Organism: Homo sapiens
Source: Enrichr library PFOCR Pathways 2023
Set type: genes read from a pathway figure of a published paper
Resource: https://pfocr.wikipathways.org/

Genes (15):
BCL2, FAS, SET, BAX, XIAP, BID, MSC, FADD, IGF1, TNF, CD28, STAT3, MCL1, HGF, NDUFS3

Gene set: PMC7226482 F2
Study: PMC7226482
